GO term: threonine-tRNA ligase activity
Species: Sus scrofa
Database: Gene Ontology annotations
Description: Catalysis of the reaction: ATP + L-threonine + tRNA(Thr) = AMP + diphosphate + L-threonyl-tRNA(Thr).
Identifier: GO:0004829
Synonyms: threonyl-tRNA synthetase activity
Parent terms: is a aminoacyl-tRNA ligase activity
Aspect: molecular function
Evidence codes: IBA biological aspect of ancestor; IEA electronic annotation

Genes annotated directly (3):
- TARS1 (threonyl-tRNA synthetase 1): enables, IEA; IBA
- TARS2 (threonyl-tRNA synthetase 2, mitochondrial): enables, IEA; IBA
- TARS3 (threonyl-tRNA synthetase 3): enables, IEA; IBA
